Gene list: short femoral neck
Species: Homo sapiens
Database: Harmonizome dataset HPO Gene-Disease Associations
Description: An abnormally short femoral neck (which is the process of bone, connecting the femoral head with the femoral shaft). (Human Phenotype Ontology, HP_0100864)
Link: http://compbio.charite.de/hpoweb/showterm?id=HP:0100864
Set type: phenotype
Association: gene-phenotype associations by mapping disease genes to disease phenotypes
Measurement: association by data aggregation

Genes (18):
CTC1, MMP9, COL2A1, MATN3, IFT140, POC1A, RUNX2, SLC39A13, B3GALT6, TRPV4, COMP, CANT1, SHOX, IHH, BMPR1B, CHST3, FGFR3, TRAPPC2
